# Ellis-Van Creveld syndrome

Organism: Drosophila melanogaster
Source: Alliance of Genome Resources disease annotations
Evidence codes: IEA electronic annotation

A syndrome characterized by short limbs, short ribs, postaxial polydactyly, dysplastic nails and teeth, and in many patients congenital cardiac defects that has material basis in homozygous or compound heterozygous mutation in either the EVC or EVC2 gene on chromosome 4p16.2.

Associated genes (1):
- Oseg4 (Outer segment 4): implicated via orthology, IEA based on WDR35 (Hsa)

Further genes annotated to more specific terms (1):
rempA

Identifier: DOID:12714
Synonyms: Chondroectodermal Dysplasia; chondroectodermal dysplasias; Ellis-Van Creveld dysplasia; EVC; mesoectodermal dysplasia; mesoectodermal dysplasias
Parent terms: is a autosomal recessive disease; is a ectodermal dysplasia; is a osteochondrodysplasia
Child terms with annotated genes: asphyxiating thoracic dystrophy 1 (1)
